# STAT2 (signal transducer and activator of transcription 2) (part 4 of 5)

Organism: Homo sapiens
Source: GTRD 20.06
Method: at least one ChIP-seq meta-cluster of the factor in the promoter, -1000 to +100 bp from the transcription start site

Bound genes, continued:
LOC105371006, LOC105371296, LOC105371430, LOC105371734, LOC105371757, LOC105371773, LOC105371824, LOC105372041, LOC105372061, LOC105372066, LOC105372143, LOC105372146, LOC105372165, LOC105372209, LOC105372295, LOC105372480, LOC105372738, LOC105372971, LOC105373223, LOC105373346, LOC105373496, LOC105373696, LOC105373876, LOC105373888, LOC105374328,
LOC105374593, LOC105375484, LOC105375635, LOC105375671, LOC105375743, LOC105375781, LOC105375826, LOC105375903, LOC105375977, LOC105376588, LOC105377155, LOC105377543, LOC105377858, LOC105378073, LOC105378209, LOC105379109, LOC105379327, LOC105379388, LOC107984643, LOC107984948, LOC107985532, LOC107986277, LOC107986448, LOC107986951, LOC110467521,
LOC112268018, LOC112268198, LOC121627959, LOC122526780, LOC124900181, LOC124900183, LOC124900184, LOC124900192, LOC124900193, LOC124900222, LOC124900257, LOC124900268, LOC124900270, LOC124900275, LOC124900314, LOC124900318, LOC124900339, LOC124900343, LOC124900372, LOC124900378, LOC124900406, LOC124900421, LOC124900425, LOC124900430, LOC124900433,
LOC124900442, LOC124900447, LOC124900448, LOC124900454, LOC124900455, LOC124900476, LOC124900539, LOC124900589, LOC124900637, LOC124900792, LOC124900892, LOC124900893, LOC124901122, LOC124901405, LOC124901507, LOC124901856, LOC124902108, LOC124902333, LOC124902453, LOC124902727, LOC124902769, LOC124903031, LOC124903387, LOC124903629, LOC124903667,
LOC124903956, LOC124904154, LOC124904332, LOC124904403, LOC124904535, LOC124904546, LOC124904582, LOC124904631, LOC124904666, LOC124904668, LOC124904671, LOC124904721, LOC124904756, LOC124904778, LOC124904795, LOC124904890, LOC124905119, LOC124906142, LOC124906146, LOC127814295, LOC391768, LOC440180, LOC644269, LOC646804, LOC647132,
LOC729998, LOC732229, LOC93429, LOH12CR2, LONP1, LONP2, LONRF1, LOX, LOXL2, LOXL2-AS1, LPCAT2, LPCAT3, LPCAT4, LPGAT1, LPO, LPP, LPXN, LRATD1, LRATD2, LRBA, LRCH3, LRCH4, LRFN4, LRG1, LRIG2,
LRIG2-DT, LRP10, LRP11-AS1, LRP2, LRP3, LRP4-AS1, LRP8, LRPPRC, LRRC1, LRRC20, LRRC27, LRRC28, LRRC36, LRRC37A17P, LRRC37A3, LRRC37A5P, LRRC37B, LRRC3B, LRRC40, LRRC41, LRRC42, LRRC45, LRRC46, LRRC49, LRRC56,
LRRC59, LRRC61, LRRC63, LRRC71, LRRC8A, LRRCC1, LRRFIP1, LRRFIP2, LRRK1, LRRK2, LRSAM1, LRTM2, LSG1, LSM14A, LSM2, LSM4, LSM5, LSM6, LSM8, LSP1, LSR, LTAP1, LTBP2, LTBP3, LTBP4,
LTF, LTN1, LTO1, LTV1, LUC7L, LUC7L2, LUC7L3, LUCAT1, LURAP1, LURAP1L-AS1, LUZP1, LXN, LY6G5C, LYAR, LYL1, LYN, LYPD2, LYPD5, LYPLAL1, LYRM1, LYRM2, LYRM4, LYST, LYST-AS1, LZIC,
LZTR1, LZTS2, M1AP, M6PR, MAB21L3, MACC1, MACF1, MACIR, MACO1, MACROD1, MADCAM1, MADD, MAF1, MAFF, MAFG, MAGI1, MAGI2, MAGOH, MAGOH-DT, MAGOHB, MAIP1, MAK, MAK16, MAL2, MALAT1,
MALRD1-AS1, MALSU1, MAML1, MAML3, MAN1A2, MAN2A1, MAN2A2, MAN2C1, MANBAL, MANCR, MANEA, MANF, MANSC1, MAOA, MAP1LC3A, MAP1LC3B, MAP1LC3B2, MAP2, MAP2K1, MAP2K7, MAP3K1, MAP3K10, MAP3K11, MAP3K12, MAP3K13,
MAP3K21, MAP3K3, MAP3K4, MAP3K5, MAP3K7, MAP4K1, MAP4K3, MAP4K3-DT, MAP4K5, MAP7, MAPDA, MAPK1, MAPK10, MAPK1IP1L, MAPK3, MAPK8IP3-AS1, MAPK9, MAPK9-DT, MAPKAP1, MAPKAPK5, MAPKAPK5-AS1, MAPKBP1, MAPRE3-AS1, MARCHF10, MARCHF2,
MARCHF6, MARCHF6-DT, MARCHF7, MARCHF8, MARCO, MARF1, MARK3, MARK4, MARS1, MARVELD1, MARVELD2, MARVELD3, MASCRNA, MAST4, MAT2A, MATCAP2, MATR3, MAU2, MAX-AS1, MAZ, MB, MBD1, MBD2, MBD3, MBD4,
MBD5, MBD6, MBIP, MBLAC2, MBNL1, MBOAT2, MBOAT7, MBP, MBTD1, MBTPS1, MBTPS2, MCAM, MCCC1, MCEE, MCF2L, MCF2L2, MCFD2, MCHR2, MCM2, MCM3, MCM3AP, MCM6, MCM8-AS1, MCM9, MCMDC2,
MCOLN1, MCOLN3, MCPH1-DT, MCRIP2, MCRIP2P2, MCRS1, MCTP1, MCTP2, MCTS1, MDC1, MDGA1, MDH1, MDK, MDM2, MDM4, MDN1, MDP1, ME2, ME3, MEAF6, MEAK7, MECOM, MECR, MED11, MED12L,
MED13, MED13L, MED14, MED15, MED16, MED17, MED19, MED20, MED22, MED23, MED24, MED28, MED28-DT, MED6, MED7, MED8, MEF2A, MEF2C, MEF2C-AS1, MEF2C-AS2, MEF2D, MEG3, MEGF10, MEGF8, MEI1,
MEI4, MEIS2, MEMO1, MEN1, MEP1B, MESD, MEST, MET, METAP1D, Metazoa_SRP, METTL1, METTL13, METTL14, METTL14-DT, METTL15, METTL16, METTL21A, METTL21C, METTL22, METTL25, METTL25B, METTL26, METTL2A, METTL2B, METTL3,
METTL4, METTL5, METTL5P4, METTL6, METTL9, MEX3C, MFAP1, MFAP3, MFF, MFGE8, MFHAS1, MFN1, MFN2, MFSD1, MFSD11, MFSD2A, MGA, MGAT1, MGAT2, MGAT4B, MGAT5, MGLL, MGME1, MGRN1, MGST1,
MGST3, MHENCR, MIA2, MIA2-AS1, MIA3, MIAT, MIB2, MICA, MICA-AS1, MICAL1, MICAL2, MICAL3, MICALL1, MICALL2, MICU1, MID1IP1, MIDEAS, MIDN, MIEN1, MIF, MIGA1, MILIP, MINDY1, MINPP1, MIPEP,
MIPEPP3, MIPOL1, MIR100HG, MIR106B, MIR1205, MIR1206, MIR1207, MIR124-1HG, MIR124-2HG, MIR1251, MIR1299, MIR1302-3, MIR141, MIR142HG, MIR150, MIR153-1, MIR1537, MIR155HG, MIR17HG, MIR181A2HG, MIR181C, MIR181D, MIR194-2HG, MIR200C, MIR200CHG,
MIR2052, MIR22HG, MIR301B, MIR30D, MIR3116-2, MIR3142HG, MIR3143, MIR3149, MIR3152, MIR3155A, MIR3176, MIR3189, MIR3190, MIR3198-1, MIR31HG, MIR320A, MIR326, MIR329-1, MIR342, MIR34AHG, MIR365BHG, MIR3667HG, MIR3681HG, MIR3713, MIR375,
MIR376A2, MIR376C, MIR378G, MIR3913-1, MIR3928, MIR3936HG, MIR3941, MIR3942, MIR3945, MIR4258, MIR4276, MIR4280HG, MIR4285, MIR429, MIR4298, MIR4299, MIR4300HG, MIR4324, MIR4432, MIR4435-2HG, MIR4436A, MIR4446, MIR4453HG, MIR4456, MIR4458HG,
MIR4462, MIR4463, MIR4471, MIR4482, MIR4486, MIR4490, MIR449A, MIR449B, MIR4502, MIR4508, MIR4512, MIR4519, MIR4530, MIR4645, MIR4662A, MIR4665, MIR4674, MIR4690, MIR4697HG, MIR4703, MIR4706, MIR4708, MIR4725, MIR4727, MIR4729,
MIR4736, MIR4753, MIR4757, MIR4760, MIR4786, MIR4795, MIR4798, MIR4801, MIR4802, MIR502, MIR5087, MIR5091, MIR5188, MIR5197, MIR519C, MIR525, MIR548AH, MIR548AJ1, MIR548C, MIR548D1, MIR548D2, MIR548H2, MIR548Z, MIR5586, MIR5681A,
MIR5695, MIR5696, MIR5697, MIR570, MIR5704, MIR573, MIR578, MIR5787, MIR579, MIR587, MIR6077, MIR6080, MIR6083, MIR6127, MIR638, MIR6512, MIR654, MIR661, MIR670HG, MIR6735, MIR6737, MIR6754, MIR6779, MIR6781, MIR6827,
MIR6830, MIR6833, MIR6841, MIR6853, MIR6854, MIR7111, MIR758, MIR759, MIR760, MIR762HG, MIR769, MIR770, MIR7702, MIR7845, MIR7856, MIR7973-1, MIR802, MIR8059, MIR888, MIR890, MIR9-1, MIR9-1HG, MIR933, MIRLET7I, MIRLET7IHG,
MISFA, MITD1, MIX23, MIXL1, MKI67, MKLN1, MKNK1, MKNK2, MKRN1, MKRN2, MKS1, MLANA, MLEC, MLH1, MLLT3, MLLT6, MLST8, MLXIP, MMAB, MMACHC, MMADHC, MMEL1-AS1, MMP14, MMP16, MMP28,
MMS19, MMS22L, MMUT, MNAT1, MNDA, MNMIP1, MNT, MOB1B, MOB3A, MOB3C, MOB4, MOCS2, MOCS2-DT, MOCS3, MON1A, MON1B, MORC2, MORC3, MORF4L1, MORN1, MORN2, MORN5, MOV10, MOXD2P, MPC1,
MPDU1, MPDU1-AS1, MPDZ, MPG, MPHOSPH10, MPHOSPH10P1, MPHOSPH9, MPI, MPIG6B, MPND, MPP2, MPPE1, MPRIP, MPV17, MPV17L2, MPZ, MPZL1, MPZL2, MPZL3, MR1, MRAP2, MRAS, MREG, MRFAP1, MRFAP1L1,
MRFAP1L2, MRM2, MRM3, MRO, MROH2B, MROH8, MROH9, MRPL1, MRPL10, MRPL11, MRPL13, MRPL16, MRPL17, MRPL18, MRPL20, MRPL21, MRPL22, MRPL24, MRPL3, MRPL30, MRPL33, MRPL34, MRPL35, MRPL36, MRPL39,
MRPL4, MRPL40, MRPL42, MRPL43, MRPL46, MRPL49, MRPL49P1, MRPL51, MRPL52, MRPL53, MRPL54, MRPL55, MRPL9, MRPS10, MRPS11, MRPS12, MRPS14, MRPS16, MRPS17P3, MRPS18A, MRPS18B, MRPS18C, MRPS21, MRPS22, MRPS24,
MRPS25, MRPS26, MRPS27, MRPS28, MRPS30, MRPS30-DT, MRPS31, MRPS31P5, MRPS33, MRPS34, MRPS6, MRTFA, MRTFB, MRTO4, MS4A1, MS4A12, MS4A14, MS4A19P, MS4A6A, MS4A7, MSANTD2, MSANTD2-AS1, MSC-AS1, MSH3, MSH4,
MSH5, MSH5-SAPCD1, MSH6, MSL2, MSMP, MSRB1, MSRB2, MSRB3, MST1, MSTO1, MT-ATP6, MT-ATP8, MT-CO1, MT-CO2, MT-CO3, MT-ND3, MT-ND4, MT-ND4L, MT-RNR1, MT-RNR2, MT-TA, MT-TC, MT-TD, MT-TF, MT-TG,
MT-TK, MT-TN, MT-TQ, MT-TR, MT-TS1, MT-TV, MT-TW, MT-TY, MT1IP, MT1P3, MT4, MTA1, MTA2, MTARC1, MTARC2, MTATP6P9, MTBP, MTCH1, MTCO1P12, MTCO1P4, MTCO1P8, MTCO2P6, MTCO2P8, MTCO3P12, MTCO3P9,
MTCYBP19, MTCYBP24, MTCYBP4, MTDH, MTERF4, MTF2, MTFMT, MTFP1, MTFR1, MTFR2, MTG2, MTHFD1, MTHFD2, MTHFD2L, MTHFR, MTHFSD, MTIF2, MTIF3, MTMR10, MTMR14, MTMR2, MTMR3, MTMR7, MTMR9, MTND1P11,
MTND1P25, MTND1P6, MTND2P27, MTND2P7, MTND3P4, MTND3P9, MTND4LP12, MTND4P3, MTND5P19, MTND5P6, MTND6P14, MTND6P15, MTND6P2, MTND6P24, MTND6P5, MTO1, MTPN, MTR, MTREX, MTRF1L, MTRFR, MTRR, MTSS1, MTTP, MTURN,
MTUS1, MUC1, MUC12, MUC3A, MUC4, MUS81, MVB12A, MVK, MX1, MX2, MXD3, MXI1, MXRA7, MYADM, MYBL1, MYBPC1, MYBPHL, MYCBP, MYCBP2, MYCBP2-AS1, MYCBPAP, MYCL, MYCN, MYD88, MYEF2,
MYEOV, MYG1, MYH9, MYH9-DT, MYL12-AS1, MYL12A, MYL12B, MYL3, MYL5, MYL6, MYL6B, MYL6B-AS1, MYLIP, MYLK, MYNN, MYO10, MYO15B, MYO18A, MYO19, MYO1C, MYO1D, MYO1E, MYO1F, MYO1H, MYO3B,
MYO5C, MYO6, MYO7A, MYO9A, MYO9B, MYOM3, MYORG, MYOT, MYOZ3, MYSM1, MZF1, MZT1, MZT2B, N4BP2, N4BP2L1, N4BP2L2, NAA20, NAA30, NAA38, NAA40, NAA50, NAA60, NAAA, NAALADL2, NAB1,
NAB2, NABP1, NACA, NADK, NADK2, NADSYN1, NAE1, NAF1, NAGK, NAGPA, NAIF1, NALT1, NAMPT, NAMPT-AS1, NAP1L1, NAP1L4, NAPA, NAPB, NAPEPLD, NAPG, NAPRT, NAPSB, NARS1, NARS2, NASP,
NAT1, NAT14, NAV2, NBAS, NBEAL2, NBN, NBPF1, NBPF12, NBR2, NCALD, NCAPD2, NCAPD3, NCAPH2, NCBP2, NCBP2AS2, NCBP2L, NCKAP1L, NCKAP5L, NCOA1, NCOA2, NCOA3, NCOA5, NCOA5LP, NCOA7, NCOR1,
NCOR2, NCR1, NCR3, NCSTN, NDC80, NDFIP2, NDFIP2-AS1, NDOR1, NDRG1, NDRG2, NDRG4, NDUFA10, NDUFA11, NDUFA3, NDUFA6, NDUFA6-DT, NDUFA7, NDUFA8, NDUFAB1, NDUFAF1, NDUFAF4, NDUFAF5, NDUFAF6, NDUFB1, NDUFB1P2,
NDUFB2-AS1, NDUFB3, NDUFB4, NDUFB5, NDUFB6, NDUFB7, NDUFB8, NDUFB8P1, NDUFB9, NDUFB9P3, NDUFC1, NDUFC2, NDUFC2-KCTD14, NDUFS3, NDUFS5P1, NDUFS6, NDUFV1, NDUFV1-DT, NDUFV3, NEAT1, NEB, NEBL, NECAB1, NECAB2, NECAP1,
NECAP2, NECTIN1, NECTIN3, NECTIN4, NEDD1, NEDD4, NEDD4L, NEDD9, NEFH, NEFL, NEIL1, NEIL3, NEK1, NEK11, NEK2, NEK3, NEK4, NEK7, NEK8, NEK9, NELFA, NELFCD, NELFE, NELL2, NEMF,
NEMP1, NEO1, NEPRO-AS1, NES, NET1, NEU1, NEURL2, NEURL3, NEURL4, NEUROG2, NEUROG2-AS1, NF1, NF1P3, NFASC, NFATC2IP, NFATC4, NFE2, NFE2L1, NFE2L1-DT, NFE2L2, NFE2L3, NFIA, NFIA-AS2, NFIB, NFIB-AS1,
NFIX, NFKB1, NFKBIA, NFKBID, NFKBIL1, NFKBIZ, NFRKB, NFS1, NFU1, NFX1, NFYA, NFYB, NFYC, NGDN, NGEF, NGLY1, NGRN, NHLH2, NHLRC1, NHLRC2, NHLRC3, NHP2, NHSL1, NHSL3, NIBAN1,
NIBAN3, NID1, NIFK, NIFK-AS1, NIP7, NIPAL1, NIPAL2, NIPAL4, NIPBL, NISCH, NKAIN1, NKAPD1, NKAPP1, NKTR, NKX2-2, NLE1, NLGN1, NLK, NLN, NLRC5, NLRP3, NLRP8, NLRX1, NMD3, NME2,
NME5, NME6, NME7, NMI, NMNAT1, NMNAT2, NMNAT3, NMRAL1, NMRK1, NMT1, NMU, NNMT, NOA1, NOC4L, NOD1, NOL10, NOL11, NOL12, NOL3, NOL6, NOL7, NOL8, NOL9, NOLC1, NOP10,
NOP16, NOP2, NOP35P1, NOP53, NOP56, NOP9, NOPCHAP1, NOS2, NOS3, NOSIP, NOSTRIN, NOTCH1, NOTCH2P1, NOXA1, NPAS1, NPAS2, NPAS3, NPC1, NPC2, NPDC1, NPEPPS, NPHP1, NPHP3, NPHP3-AS1, NPIPB2,
NPL, NPM1P23, NPM3, NPNT, NPR3, NPTN, NPY5R, NQO2, NR1D1, NR1H2, NR1H3, NR1I2, NR1I3, NR2C2AP, NR2F1-AS1, NR2F2, NR2F2-AS1, NR3C1, NR5A1, NR5A2, NRAS, NRBF2, NRBP1, NRDC, NRDE2,
NREP-AS1, NRF1, NRG1, NRGN, NRIP1, NRIP3-DT, NRL, NRP1, NRP2, NRSN2, NRSN2-AS1, NRXN1, NRXN2, NRXN3, NSA2, NSD1, NSD2, NSD3, NSF, NSL1, NSMAF, NSMCE1, NSMCE2, NSMCE3, NSRP1,
NSUN3, NSUN4, NSUN6, NT5C1B, NT5DC1, NT5DC2, NT5DC3, NT5DC4, NTAN1, NTM, NTMT1, NTPCR, NTRK3, NUAK2, NUB1, NUBP2, NUBPL, NUCB1, NUCKS1, NUCLEOLIN, NUDCD2, NUDCD3, NUDT1, NUDT16L1, NUDT19P4,
NUDT21, NUDT3, NUDT6, NUDT8, NUDT9, NUF2, NUFIP2, NUMBL, NUP107, NUP133, NUP153, NUP155, NUP160, NUP188, NUP210, NUP214, NUP42, NUP43, NUP50, NUP50-DT, NUP54, NUP58, NUP62, NUP85, NUP93-DT,
NUP98, NUTF2P6, NUTM1, NVL, NXF1, NXN, NXNL2, NXT1, NYNRIN, OARD1, OAS1, OAS2, OAS3, OASL, OASL2P, OAZ1, OAZ3, OBSCN, OCEL1, OCIAD1, OCIAD2, ODAD1, ODAD4, ODR4, OGA,
OGDH, OGFOD2, OGFR, OGFR-AS1, OGT, OIP5-AS1, OLA1, OLFML3, OMA1, OOSP1P1, OPA1, OPN3, OPRL1, OPRM1, OR10AA1P, OR10D1P, OR10D5P, OR10G8, OR10J5, OR10J9P, OR10R2, OR10V2P, OR10X1, OR10Z1, OR11N1P,
OR13J1, OR2A14, OR2AP1, OR2BH1P, OR2G2, OR2H1, OR2M5, OR2T33, OR2W5P, OR4A16, OR4A17P, OR4C6, OR4K1, OR4K15, OR4Q3, OR4U1P, OR51A3P, OR51A7, OR52A1, OR52B3P, OR52E5, OR52I2, OR52L2P, OR52N4, OR52R1,
OR52T1P, OR5AU1, OR5B17, OR5BN2P, OR5BQ1P, OR5BT1P, OR5D14, OR5H4P, OR5J2, OR5J7P, OR5K4, OR5T2, OR5W1P, OR5W2, OR6B1, OR6K2, OR6K3, OR6X1, OR7A5, OR7D2, OR7E35P, OR7E47P, OR8A2P, OR8F1P, OR8G5,
OR9K2, ORC1, ORC2, ORC4, ORMDL1, ORMDL2, ORMDL3, OSBP, OSBPL10, OSBPL1A, OSBPL9, OSCAR, OSCP1, OSER1-DT, OSGEP, OSGEPL1, OSGEPL1-AS1, OSTCP1, OSTF1, OSTM1-AS1, OSTN, OTOL1, OTOP2, OTUB1, OTUD4,
OTUD5, OTUD6B, OTUD6B-AS1, OTUD7A, OTUD7B, OTULIN, OTX2, OVCH1, OVGP1, OVOL1-AS1, OVOS2P, OXLD1, OXNAD1, OXR1, P2RX3, P2RX6, P2RY12, P2RY2, P3H1, P3H2, P3H2-AS1, P4HA1, P4HA3, P4HTM, PAAF1,
PABIR1, PABPC1, PABPC4, PABPN1, PACC1, PACRG, PACRG-AS2, PACRGL, PACS1, PACS2, PACSIN1, PAFAH1B3, PAFAH2, PAG1, PAIP1, PAIP2, PAK1, PAK1IP1, PAK3, PAK4, PALLD, PALS1, PAM, PAMR1, PAN2,
PANDAR, PANK1, PANK1-AS1, PANK2, PANK4, PANX1, PAPOLG, PAPSS1, PAPSS2, PAQR3, PAQR4, PAQR5, PARAIL, PARD3B, PARD6A, PARG, PARGP1, PARK7, PARL, PARN, PARP1, PARP10, PARP12, PARP14, PARP16,
PARP3, PARP6, PARP9, PARVA, PARVG, PASK, PATL1, PATL2, PAX1, PAX5, PAX8, PAXBP1, PAXBP1-AS1, PAXIP1, PBK, PBRM1, PBX1, PBX2, PBX3, PBX4, PBXIP1, PC, PCBD2, PCBP1-AS1, PCBP2,
PCBP3, PCBP4, PCCB, PCDH1, PCDH11X, PCDHA11, PCDHA3, PCDHB4, PCDHB8, PCDHB9, PCDHGB3, PCDHGC3, PCDHGC4, PCF11, PCGF1, PCGF2, PCGF3, PCGF3-AS1, PCGF5, PCID2, PCIF1, PCK1, PCK2, PCLAF, PCLO,
PCM1, PCMT1, PCNT, PCNX1, PCNX2, PCNX3, PCNX4, PCNX4-DT, PCOLCE, PCOLCE-AS1, PCOLCE2, PCP2, PCP4L1, PCSK4, PCSK5, PCSK7, PCTP, PCYT1A, PDC, PDCD1, PDCD10, PDCD11, PDCD5, PDCD6, PDCD6IP,
PDCD7, PDCL3, PDE11A, PDE1A, PDE1C, PDE4A, PDE4B, PDE4C, PDE4D, PDE5A, PDE7A, PDE7B-AS1, PDE8A, PDE8B, PDF, PDGFA, PDHA1, PDHX, PDIA4, PDIA5, PDIK1L, PDK1, PDK2, PDLIM2, PDLIM7,
PDP2, PDPK1, PDS5A, PDSS1, PDSS2, PDXDC1, PDXDC2P, PDXDC2P-NPIPB14P, PDXK, PDZK1IP1, PDZPH1P, PDZRN3-AS1, PEAK1, PEBP1, PECR, PEF1, PELI1, PELO-AS1, PEMT, PENK, PENK-AS1, PER2, PER3, PES1, PEX1,
PEX10, PEX12, PEX14, PEX16, PEX2, PEX3, PEX39, PEX5L, PFAS, PFDN4, PFDN5, PFDN6, PFKFB2, PFKFB3-AS1, PFKFB4, PFKM, PFN3, PGAM1, PGAM3P, PGAM5, PGAP2, PGAP3, PGAP4, PGBD1, PGBD2,
PGK1, PGK2, PGLS, PGLS-DT, PGM1, PGM2, PGM3, PGPEP1, PGPEP1L, PGRMC1, PHACTR2, PHACTR3, PHACTR4, PHAF1, PHAX, PHB1, PHB1P14, PHC2, PHC3, PHETA1, PHETA2, PHF1, PHF10, PHF11, PHF12,
PHF14, PHF19, PHF2, PHF20L1, PHF21A, PHF21B, PHF23, PHF3, PHF7, PHF8, PHGR1, PHLDB1, PHLDB2, PHLPP1, PHLPP2, PHOSPHO2, PHRF1, PHTF1, PHYH, PHYHIP, PHYKPL, PI16, PI4K2B, PI4KA, PI4KB,
PIAS1, PIAS2, PICART1, PICK1, PID1, PIDD1, PIERCE2, PIF1, PIGB, PIGBOS1, PIGC, PIGG, PIGK, PIGM, PIGO, PIGO-AS1, PIGS, PIGU, PIGW, PIGZ, PIH1D1, PIH1D2, PIK3AP1, PIK3R1, PIK3R3,
PIKFYVE, PIM1, PIMREG, PIN1, PIN1-DT, PINX1, PIP4K2B, PIP4P1, PIP5K1A, PIP5K1B, PIPOX, PITHD1, PITPNA-AS1, PITPNB, PITPNM1, PITRM1, PITX1, PITX2, PIWIL2, PIWIL4, PJA2, PKD1, PKD1L1, PKDCC, PKHD1,
PKHD1L1, PKIA, PKIA-AS1, PKIG, PKM, PKMYT1, PKN3, PKNOX1, PKNOX2, PKP2, PKP3, PKP4, PLA1A, PLA2G10P1, PLA2G2A, PLA2G4C, PLA2G4E-AS1, PLA2G4F, PLA2G6, PLAA, PLAC8, PLAGL1, PLAGL2, PLAT, PLB1,
PLBD1, PLCB2, PLCB4, PLCD3, PLCG1, PLCH1, PLCL1, PLD1, PLD2, PLD3, PLD4, PLD5, PLD6, PLEKHA2, PLEKHA4, PLEKHA6, PLEKHA7, PLEKHA8, PLEKHA8P1, PLEKHB1, PLEKHF2, PLEKHG2, PLEKHG3, PLEKHG4, PLEKHH1,
PLEKHH2, PLEKHH3, PLEKHM1, PLEKHM3, PLEKHO1, PLET1, PLGRKT, PLIN2, PLIN4, PLIN5, PLK1, PLK2, PLK3, PLK4, PLP1, PLPP1, PLPP3, PLPP5, PLPPR4, PLPPR5, PLRG1, PLS1, PLSCR1, PLSCR2, PLXDC1,
PLXNA4, PLXNC1, PMAIP1, PMEL, PMEPA1, PML, PMP22, PMPCA, PMS1, PMS2CL, PMS2P3, PMS2P4, PNISR, PNKD, PNLDC1, PNN, PNO1, PNOC, PNP, PNPLA1, PNPLA3, PNPLA6, PNPLA8, PNPO, PNPT1,
PNRC1, PNRC1-DT, PNRC2, POC1B-GALNT4, POC5, PODXL, POFUT2, POFUT4, POGLUT1, POGLUT2, POGZ, POLA1, POLA2, POLB, POLD1, POLD2, POLD3, POLD4, POLDIP2, POLDIP3, POLE2, POLG, POLG-DT, POLG2, POLH,
POLK, POLM, POLN, POLR1A, POLR1B, POLR1C, POLR1F, POLR1G, POLR2B, POLR2C, POLR2E, POLR2G, POLR2I, POLR2J4, POLR2K, POLR2L, POLR2M, POLR3A, POLR3C, POLR3D, POLR3G, POLR3K, POLRMT, POM121L12, POMGNT1,
POMK, POMP, PON2, PON3, POP1, POP4, POP5, POPDC1-AS1, POPDC3, POR, PORCN, POSTN, POU2AF1, POU2AF2, POU2AF3, POU2F1, POU2F2, POU2F3, POU3F2, POU5F1B, PPA1, PPA2, PPAN, PPAN-P2RY11, PPARA,
PPARGC1A, PPARGC1B, PPBP, PPCDC, PPCS, PPFIA1, PPFIA2, PPFIA3, PPFIA4, PPFIBP1, PPFIBP2, PPHLN1, PPIAP26, PPIAP28, PPIAP48, PPIAP57, PPIAP64, PPIAP84, PPIAP86, PPIAP88, PPIB, PPIC, PPIE, PPIEL, PPIG,
PPIH, PPIL2, PPIL4, PPIP5K2, PPL, PPM1A, PPM1AP1, PPM1B, PPM1D, PPM1E, PPM1F, PPM1G, PPM1H, PPM1J, PPM1K, PPM1K-DT, PPM1L, PPM1N, PPME1, PPP1CA, PPP1CB, PPP1R10, PPP1R11, PPP1R12A, PPP1R12C,
PPP1R13B, PPP1R13L, PPP1R15A, PPP1R15B, PPP1R16A, PPP1R1AP1, PPP1R1B, PPP1R1C, PPP1R2, PPP1R21, PPP1R26-AS1, PPP1R27, PPP1R35, PPP1R35-AS1, PPP1R37, PPP1R3E, PPP1R7, PPP1R8, PPP1R9A, PPP1R9B, PPP2R2A, PPP2R3B, PPP2R3C, PPP2R5B, PPP2R5C,
PPP2R5D, PPP2R5E, PPP3CB, PPP3CB-AS1, PPP3CC, PPP3R1, PPP4C, PPP4R1, PPP5D1P, PPP6C, PPP6R1, PPP6R2, PPT1, PPWD1, PQBP1, PRAMEF18, PRC1, PRCC, PRCD, PRCP, PRDM1, PRDM10, PRDM10-DT, PRDM11, PRDM15,
PRDM2, PRDM6, PRDM6-AS1, PRDM8, PRDX1, PRDX2, PRELID1, PRELID2, PREPL, PREX2, PRG2, PRICKLE2, PRIM1, PRIM2, PRKAB1, PRKAB1-AS1, PRKACA, PRKACB, PRKAG1, PRKAG2, PRKAR1A, PRKAR1AP1, PRKAR1B, PRKAR2A, PRKCE,
PRKCH, PRKCI, PRKCQ, PRKCQ-AS1, PRKCZ, PRKD1, PRKD2, PRKDC, PRKG1-AS1, PRKN, PRLR, PRMT1, PRMT2, PRMT2IP, PRMT3, PRMT5, PRMT6, PRMT7, PROCA1, PROCR, PROK2, PROM1, PROM2, PROS1, PROSER1,
PROSER2-AS1, PROSER3, PROX1, PROX1-AS1, PRP4K, PRPF19, PRPF3, PRPF31, PRPF38A, PRPF38B, PRPF39, PRPF39-DT, PRPF4, PRPF40A, PRPF40B, PRPF6, PRPF8, PRPS2, PRPSAP1, PRR11, PRR14, PRR14L, PRR16, PRR3, PRR4,
PRR5, PRR5L, PRRC1, PRRC2A, PRRC2B, PRRC2C, PRRG2, PRRT3-AS1, PRRX1, PRSS16, PRSS23, PRSS36, PRSS37, PRSS51, PRSS59P, PRUNE1, PRUNE2, PRX, PSAT1, PSD2, PSD3, PSD4, PSEN1, PSENEN, PSG1,
PSG3, PSIP1, PSMA2, PSMA3-AS1, PSMA5, PSMB4, PSMB6, PSMB7, PSMB8, PSMB8-AS1, PSMB9, PSMC2, PSMC3IP, PSMC5, PSMC6, PSMD1, PSMD10, PSMD10P3, PSMD11, PSMD12, PSMD12P1, PSMD13, PSMD14, PSMD14-DT, PSMD2,
PSMD2P1, PSMD3, PSMD4, PSMD6, PSMD7, PSMD7-DT, PSMD8, PSME2, PSME3, PSMF1, PSMG1, PSMG2, PSMG3, PSMG3-AS1, PSMG4, PSORS1C1, PSPC1, PSPH, PSRC1, PSTK, PSTPIP2, PTBP1, PTCD1, PTCD3, PTCH1,
PTCHD1, PTDSS2, PTEN, PTGER4, PTGES2, PTGES2-DT, PTGES3L, PTGES3L-AARSD1, PTGFR, PTGIR, PTGIS, PTGS2, PTH1R, PTK2, PTK2B, PTK7, PTOV1, PTP4A2, PTPA, PTPN1, PTPN11, PTPN12, PTPN18, PTPN21, PTPN22,
PTPN4, PTPN5, PTPRB, PTPRD, PTPRE, PTPRF, PTPRK, PTPRM, PTPRN, PTPRO, PTPRR, PTRH2, PTTG1IP, PTTG3P, PTX4, PUF60, PUM2, PUM3, PURA, PURG, PUS10, PVT1, PWWP2A, PXMP2, PXMP4,
PXN, PXN-AS1, PXT1, PXYLP1, PYCR2, PYCR3, PYDC2, PYGO1, PYHIN1, PYROXD1, PYROXD2, PYY2, QARS1, QKI, QPRT, QRICH1, QRSL1, QRSL1P1, QTMAN, QTRT2, R3HCC1L, R3HDM2, R3HDM2-DT, RAB10, RAB11A,
RAB11FIP1, RAB11FIP3, RAB12, RAB13, RAB18, RAB1A, RAB20, RAB21, RAB27A, RAB28, RAB2A, RAB30, RAB30-DT, RAB33B, RAB35, RAB37, RAB3GAP1, RAB3GAP2, RAB3IL1, RAB3IP, RAB3IP-DT, RAB43, RAB4A, RAB4A-AS1, RAB4B,
RAB5A, RAB5B, RAB5C, RAB5IF, RAB6A, RAB7A, RAB7B, RABAC1, RABEP1, RABGAP1L, RABGAP1L-AS1, RABGEF1, RABGEF1P2, RABGGTB, RABL3, RABL6, RAC1P7, RAC2, RACGAP1, RACK1, RACK1P1, RAD1, RAD17, RAD18, RAD21L1,
RAD51AP1, RAD51AP2, RAD51B, RAD51C, RAD51D, RAD52, RAD54B, RAD54L, RAD9A, RAD9B, RAET1E, RAET1G, RAF1, RAG1, RAG2, RAI14, RALA, RALBP1, RALGAPA1, RALGAPB, RALGPS1, RALGPS2, RALY, RALYL, RAMAC,
RANBP17, RANBP2, RANBP3, RANBP3-DT, RANGAP1, RANGRF, RANP9, RAP1B, RAP2C, RAPGEF2, RAPGEF6, RAPGEFL1, RARA, RARG, RARS1, RARS2, RASA1, RASAL2, RASAL2-AS1, RASGEF1B, RASGEF1C, RASGRF1, RASGRF1-AS1, RASGRF2, RASGRP1,
RASGRP3, RASL11A, RASSF4, RASSF8, RASSF8-AS1, RAVER1, RAVER2, RAX, RB1, RB1-DT, RB1CC1, RBAK, RBAK-RBAKDN, RBBP4, RBBP5, RBBP6, RBBP7, RBBP8, RBBP8P1, RBCK1, RBFA, RBFOX1, RBFOX2, RBIS, RBKS,
RBL1, RBL2, RBM11, RBM12B, RBM12B-DT, RBM14, RBM14-RBM4, RBM15, RBM15-AS1, RBM15B, RBM19, RBM23, RBM24, RBM25, RBM28, RBM33, RBM33-DT, RBM39, RBM41, RBM42, RBM43, RBM44, RBM47, RBM48, RBM5,
RBM6, RBM7, RBM8A, RBMS2, RBMS3, RBMX2, RBMX2P1, RBMXL1, RBPJ, RBPJL, RBPMS, RBSN, RBX1, RC3H1, RC3H2, RCAN1, RCAN2, RCAN2-DT, RCBTB1, RCBTB2, RCC1, RCC2, RCC2P5, RCCD1, RCHY1,
RCL1, RCN1, RCOR1, RCOR3, RD3, RDH10, RDH12, RDH13, RDH8, RDM1, RDX, RECK, RECQL4, REEP4, REEP6, REL, REL-DT, RELA, RELB, REN, REPIN1, REPIN1-AS1, REPS1, RER1, RERE,
RESF1, RETREG2, RETREG3, REV1, REV3L, REXO1, REXO2, REXO4, REXO5, RFC1, RFC2, RFC3, RFC4, RFPL4AP5, RFT1, RFTN1, RFTN2, RFX1, RFX2, RFX3, RFX4, RFX5, RFX5-AS1, RFX6, RFX7,
RFXANK, RFXAP, RGL1, RGL3, RGMA, RGMB, RGMB-AS1, RGS12, RGS13, RGS14, RGS18, RGS19, RGS2, RGS22, RGS3, RGS5, RGS6, RGS9, RGSL1, RHAG, RHBDD1, RHBDD2, RHBDD3, RHBDF1, RHBDL2,
RHCE, RHEBL1, RHEX, RHOA, RHOB, RHOBTB1, RHOBTB2, RHOBTB2-AS1, RHOBTB3, RHOC, RHOF, RHOG, RHOH, RHOJ, RHOQ, RHOV, RIBC1, RIC1, RIC8A, RIC8B, RICTOR, RIDA, RIF1, RIGI, RILP,
RIMKLA, RIMOC1, RIMS2, RIN3, RING1, RINL, RINT1, RIOK3, RIOX1, RIOX2, RIPK1, RIPK3, RIPOR1, RIPOR3, RIPPLY2, RITA1, RLBP1, RLIMP1, RMC1, RMDN1, RMDN2, RMDN3, RMI2, RMND1, RMND5B,
RMP64, RMRP, RMST, RN7SK, RN7SKP11, RN7SKP114, RN7SKP115, RN7SKP119, RN7SKP134, RN7SKP154, RN7SKP156, RN7SKP164, RN7SKP172, RN7SKP175, RN7SKP18, RN7SKP181, RN7SKP188, RN7SKP192, RN7SKP195, RN7SKP27, RN7SKP281, RN7SKP285, RN7SKP299, RN7SKP38, RN7SKP53,
RN7SKP54, RN7SKP82, RN7SKP9, RN7SKP99, RN7SL1, RN7SL107P, RN7SL108P, RN7SL116P, RN7SL2, RN7SL200P, RN7SL223P, RN7SL234P, RN7SL252P, RN7SL285P, RN7SL299P, RN7SL303P, RN7SL307P, RN7SL346P, RN7SL372P, RN7SL446P, RN7SL447P, RN7SL448P, RN7SL44P, RN7SL454P, RN7SL465P,
RN7SL473P, RN7SL483P, RN7SL502P, RN7SL50P, RN7SL510P, RN7SL521P, RN7SL525P, RN7SL564P, RN7SL596P, RN7SL606P, RN7SL614P, RN7SL616P, RN7SL636P, RN7SL63P, RN7SL653P, RN7SL668P, RN7SL677P, RN7SL688P, RN7SL691P, RN7SL714P, RN7SL738P, RN7SL798P, RN7SL800P, RN7SL803P, RN7SL807P,
RN7SL832P, RN7SL862P, RN7SL88P, RNA5SP146, RNA5SP152, RNA5SP195, RNA5SP20, RNA5SP206, RNA5SP207, RNA5SP21, RNA5SP214, RNA5SP218, RNA5SP220, RNA5SP227, RNA5SP235, RNA5SP246, RNA5SP255, RNA5SP256, RNA5SP266, RNA5SP269, RNA5SP272, RNA5SP275, RNA5SP278, RNA5SP280, RNA5SP283,
RNA5SP286, RNA5SP300, RNA5SP303, RNA5SP305, RNA5SP346, RNA5SP352, RNA5SP354, RNA5SP371, RNA5SP382, RNA5SP394, RNA5SP397, RNA5SP416, RNA5SP417, RNA5SP444, RNA5SP449, RNA5SP459, RNA5SP487, RNA5SP50, RNA5SP51, RNA5SP518, RNA5SP62, RNA5SP72, RNA5SP73, RNA5SP77, RNA5SP79,
RNA5SP90, RNA5SP94, RNASE6, RNASEH1, RNASEH1-DT, RNASEH2A, RNASEK, RNASEK-C17orf49, RND1, RND3, RNF10, RNF103, RNF103-CHMP3, RNF111, RNF115, RNF121, RNF123, RNF13, RNF139, RNF139-DT, RNF14, RNF144A, RNF144B, RNF145, RNF146,
RNF149, RNF151, RNF157, RNF157-AS1, RNF168, RNF169, RNF17, RNF185, RNF187, RNF19A, RNF207, RNF213-AS1, RNF214, RNF215, RNF216, RNF217, RNF220, RNF225, RNF25, RNF26, RNF31, RNF32-DT, RNF38, RNF39, RNF40,
RNF43, RNF6, RNFT1, RNFT1-DT, RNFT2, RNGTT, RNPEP, RNPS1, RNU1-1, RNU1-103P, RNU1-112P, RNU1-124P, RNU1-134P, RNU1-148P, RNU1-19P, RNU1-33P, RNU1-36P, RNU1-43P, RNU1-52P, RNU1-54P, RNU1-70P, RNU1-74P, RNU1-75P, RNU11, RNU12,
RNU2-11P, RNU2-17P, RNU2-2, RNU2-63P, RNU4-2, RNU4-25P, RNU4-29P, RNU4-37P, RNU4-56P, RNU4-57P, RNU4-59P, RNU4-69P, RNU4-70P, RNU4-72P, RNU4-75P, RNU4-79P, RNU4-83P, RNU4ATAC, RNU4ATAC10P, RNU4ATAC11P, RNU4ATAC12P, RNU5A-1, RNU5A-5P, RNU5A-8P, RNU5B-1,
RNU5D-1, RNU5F-1, RNU5F-7P, RNU6-1, RNU6-1006P, RNU6-1008P, RNU6-101P, RNU6-1074P, RNU6-1086P, RNU6-1089P, RNU6-1092P, RNU6-1102P, RNU6-1113P, RNU6-1156P, RNU6-1174P, RNU6-1177P, RNU6-1215P, RNU6-121P, RNU6-1247P, RNU6-1248P, RNU6-1256P, RNU6-1263P, RNU6-1271P, RNU6-1275P, RNU6-1301P,
RNU6-1304P, RNU6-1317P, RNU6-1318P, RNU6-1327P, RNU6-1331P, RNU6-1333P, RNU6-144P, RNU6-150P, RNU6-152P, RNU6-163P, RNU6-168P, RNU6-169P, RNU6-2, RNU6-204P, RNU6-213P, RNU6-223P, RNU6-239P, RNU6-240P, RNU6-246P, RNU6-276P, RNU6-287P, RNU6-324P, RNU6-351P, RNU6-392P, RNU6-418P
